# Sex reversal

Organism: Homo sapiens
Source: Human Phenotype Ontology gene annotations

Development of the reproductive system is inconsistent with the chromosomal sex.

Genes with this phenotype in their diseases (14):
- AKR1C2 (aldo-keto reductase family 1 member C2): 46,XY disorder of sex development due to testicular 17,20-desmolase deficiency (OMIM:614279)
- AKR1C4 (aldo-keto reductase family 1 member C4): 46,XY disorder of sex development due to testicular 17,20-desmolase deficiency (OMIM:614279)
- CBX2 (chromobox 2): 46,XY sex reversal 5 (OMIM:613080, 1/1)
- CILK1 (ciliogenesis associated kinase 1): endocrine-cerebro-osteodysplasia syndrome (OMIM:612651, 1/6)
- CYP11A1 (cytochrome P450 family 11 subfamily A member 1): Inherited isolated adrenal insufficiency due to partial CYP11A1 deficiency (ORPHA:289548, very frequent); 46,XY difference of sex development-adrenal insufficiency due to CYP11A1 deficiency (ORPHA:168558, very frequent); Congenital adrenal insufficiency with 46, XY sex reversal OR 46,XY disorder of sex development-adrenal insufficiency due to CYP11A1 deficiency (OMIM:613743)
- DHH (desert hedgehog signaling molecule): 46,XY sex reversal 7 (OMIM:233420, 6/6)
- MAP3K1 (mitogen-activated protein kinase kinase kinase 1): 46,XY sex reversal 6 (OMIM:613762, 12/17)
- NR0B1 (nuclear receptor subfamily 0 group B member 1): 46,XY sex reversal 2 (OMIM:300018)
- NR5A1 (nuclear receptor subfamily 5 group A member 1): 46,XY sex reversal 3 (OMIM:612965, 2/4)
- RSPO1 (R-spondin 1): Palmoplantar keratoderma-XX sex reversal-predisposition to squamous cell carcinoma syndrome (ORPHA:85112, very frequent)
- SOX9 (SRY-box transcription factor 9): 46,XY sex reversal 10 (OMIM:616425, 5/5); 46,XX sex reversal 2 (OMIM:278850, 3/3); campomelic dysplasia (OMIM:114290, 1/5)
- SRY (sex determining region Y): 46,XY sex reversal 1 (OMIM:400044, 1/1); 46,XX sex reversal 1 (OMIM:400045)
- WNT4 (Wnt family member 4): SERKAL syndrome (ORPHA:139466, obligate); SERKAL syndrome (OMIM:611812, 3/3)
- ZFPM2 (zinc finger protein, FOG family member 2): 46,XY sex reversal 9 (OMIM:616067, 2/2)

Identifier: HP:0012245
Parent terms: is a Abnormal sex determination
